Disease: disc disorder
Species: Homo sapiens
Database: DisGeNET, all sources
UMLS: C0012619
Class: Disease or Syndrome

Score below 0.1, mostly text-mined (13):
APOE, TNF, BMP7, COL9A3, COMT, IL6, CXCL8, NGF, TRP-TGG3-1, TRPC3, VDR, CILP, NFAT5
